Organism: Rattus norvegicus
Source: Gene Ontology annotations
Aspect: biological process
Evidence codes: IMP mutant phenotype

Genes annotated directly (1):
- Slc30a2 (solute carrier family 30 member 2): involved in, IMP PMID:20133611

GO term: zinc ion import into zymogen granule
The directed import of zinc(2+) from the cytosol, across an organelle membrane, into a zymogen granule.
Identifier: GO:0140915
Parent terms: is a zinc ion import into secretory vesicle
